Organism: Xenopus tropicalis
Source: Gene Ontology annotations
Aspect: molecular function
Evidence codes: IBA biological aspect of ancestor; IEA electronic annotation

Genes annotated directly (2):
- pdhb: enables, IEA; IBA
- pdha1: enables, IEA; IBA

GO term: pyruvate dehydrogenase (acetyl-transferring) activity
Catalysis of the reaction: N(6)-[(R)-lipoyl]-L-lysyl-[protein] + pyruvate + H+ = N(6)-[(R)-S(8)-acetyldihydrolipoyl]-L-lysyl-[protein] + CO2.
Identifier: GO:0004739
Synonyms: pyruvate dehydrogenase (lipoamide) activity
Parent terms: is a oxidoreductase activity, acting on the aldehyde or oxo group of donors, disulfide as acceptor
